Gene list: DHX57 human tf ARCHS4 coexpression
Species: Homo sapiens
Database: Enrichr library ARCHS4 TFs Coexp
Set type: genes whose expression correlates most with the named gene across public RNA-seq samples
Resource: http://amp.pharm.mssm.edu/archs4

Genes (299):
AC004987.9, AC018638.1, AC109829.1, AC130709.1, ACKR5, ACTL7A, ACTL7B, ACTRT2, ADAM6, AGAP13P, AKAP1, AKAP3, AKAP4, AKNAD1, AL121578.7, AL356053.1, ALMS1, ANKRD30BP3, ANKRD53, ANTXRL, AP2A1, ATXN3L, AXDND1, BOD1L2, BPIFA3,
C10orf120, C10orf62, C16orf78, C16orf82, C1orf94, C20orf141, C20orf173, C21orf140, C22orf46P, C2orf78, C3orf22, CABS1, CABYR, CALR3, CAPZA3, CBY2, CCDC136, CCDC185, CCDC187, CCDC188, CCDC196, CCDC54, CCDC63, CCDC7, CDK11A,
CEP152, CEP43, CFAP144P1, CH507-42P11.2, CIMAP1D, CLK2P1, CLPB, COX8C, CPAP, CRISP2, CST13P, CTA-246H3.8, CTAGE1, CTB-134H23.2, CTD-2008P7.6, CYP11B1, DBIL5P, DCAF1, DCDC2C, DNAH14, DNAJB7, DNAJB8, DNAJC4, DRICH1, DUSP21,
EFCAB13, EIF4BP8, ERICH2, ETNK2, EVX2, FAM153A, FAM153B, FAM186A, FAM187B, FAM209A, FAM217A, FAM238B, FBXO39, FNDC8, FSCB, FUNDC2P2, GARIN1A, GARIN1B, GARIN2, GARIN3, GARIN4, GARIN5B, GARIN6, GIGYF2, GOLGA2P6,
GOLGA6A, GOLGA6B, GOLGA6C, GOLGA6D, GOLGA6L10, GOLGA6L2, GOLGA6L22, GOLGA6L3P, GOLGA6L4, GOLGA6L5P, GOLGA6L6, GOLGA8F, GOLGA8G, GOLGA8O, GOLGA8T, GTF2IP12, GTF2IP13, GTF2IP20, GTSF1L, H1-7, H1-9P, HCN4, HMGB4, HOMER2P1, HOMER2P2,
HSFY1, HSFY1P1, HSFY2, HSPA1L, HSPA4L, IQCF4P, ISG20L2, KIF2B, KLHL10, LELP1, LIAT1, LMNTD2, LOXHD1, LPIN1, LRRC37A11P, LRRC37A6P, LRRC37A9P, LRRC74A, LRRIQ4, LRTM3, MARCHF10, MEIOC, MEX3B, MROH2B, MROH5,
MS4A14, NPIPB4, NPIPB6, NPIPB7, NSUN4, NT5C1B, NUPR2, ODAD2, ODF1, ODF2, OR11H7, OR11K1P, OR2H1, OR5E1P, OR7E101P, OR7E156P, OXCT2, PCSK4, PGK2, PHF7, PIWIL1, PLCZ1, POLR1HASP, POTED, PPP1R2C,
PRM1, PRM2, PRM3, PRNT, PROCA1, PRR30, PRSS37, RAD21L1, RGS22, RNASE11, RNASEH1P2, RNF133, RNF148, RNF151, RNF38, RP11-100G15.12, RP11-104H15.12, RP11-114H24.2, RP11-124L9.2, RP11-1379J22.7, RP11-160C18.2, RP11-244K5.6, RP11-249L12.1, RP11-24M17.5, RP11-266L9.3,
RP11-360D2.1, RP11-384K6.6, RP11-402G3.5, RP11-403F21.4, RP11-404K5.2, RP11-457D20.2, RP11-483E23.2, RP11-486O13.5, RP11-526D8.7, RP11-527L4.9, RP11-566K19.5, RP11-578F21.4, RP11-613H2.1, RP11-632K20.6, RP11-726G1.1, RP11-727F15.14, RP11-798K23.3, RP11-98J23.1, RP5-860F19.8, RSPH10B2, SEPTIN4, SH3GL3, SLFNL1, SMCP, SMKR1,
SOX30, SPACA4, SPAM1, SPANXN1, SPANXN2, SPANXN4, SPANXN5, SPATA12, SPATA18, SPATA3, SPATA31A1, SPATA31A3, SPATA31C1, SPATA31C2, SPATA31D1, SPATA31D3, SPATA31D4, SPATA31D5P, SPATA31E1, SPATA31F1, SPATA31F2P, SPATA32, SPATC1, SPEM1, SPEM2,
SPMIP4, SPPL2C, SPZ1, SRRM5, SSUH2, STPG3, TBATA, TBC1D26, TBC1D28, TBC1D29P, TBC1D3F, TBC1D3G, TBC1D3P1, TCP11, TEX38, TEX44, TEX55, TEX56P, TMCO2, TMCO5A, TMCO5B, TMEM191C, TMEM31, TNP1, TNP2,
TPD52L3, TPPP2, TRIM17, TRIM42, TRMT5, TSKS, TSPAN16, TSSK1B, TSSK2, TSSK6, TTLL10, TTLL6, TTLL8, TXNDC2, U51561.1, UBE2U, UBL4B, UBQLN3, UBQLNL, USP6, VN1R32P, VWA3B, ZC3H18, ZDHHC19
